Phenotype: abnormal lateral ventricle morphology
Species: Mus musculus
Database: Mouse Genome Informatics, Mammalian Phenotype annotations of single-gene genotypes
Description: any structural anomaly of the cavity in each of the cerebral hemispheres derived from the cavity of the embryonic neural tube; they are separated from each other by the septum pellucidum, and each communicates with the third ventricle by the foramen of Monro, through which also the choroid plexuses of the lateral ventricles become continuous with that of the third ventricle
Identifier: MP:0000823
Synonyms: abnormal ventricle of cerebral hemisphere morphology; abnormal ventriculus lateralis morphology
Parent terms: is a abnormal telencephalon morphology; is a abnormal brain ventricle morphology
Child terms with annotated genes: dilated lateral ventricle (68); enlarged lateral ventricles (84); absent lateral ventricles (1); small lateral ventricles (6)

Genes whose perturbation gives this phenotype (26):
- Csf1r (colony stimulating factor 1 receptor): Csf1r<tm1Ers>/Csf1r<+> PMID:25497733
- Adgra2 (adhesion G protein-coupled receptor A2): Adgra2<tm1.2Bstc>/Adgra2<tm1.2Bstc> PMID:21421844
- Lrp2 (low density lipoprotein receptor-related protein 2): Lrp2<27SH>/Lrp2<27SH> PMID:22555591
- Sptan1 (spectrin alpha, non-erythrocytic 1): Sptan1<Gt(RRQ171)Byg>/Sptan1<Gt(RRQ171)Byg> PMID:22159418
- Emx2 (empty spiracles homeobox 2): Emx2<tm1Pgr>/Emx2<tm1Pgr> PMID:9012509
- Htt (huntingtin): Htt<tm7Mem>/Htt<tm7Mem> PMID:9398841
- Igf2bp1 (insulin-like growth factor 2 mRNA binding protein 1): Igf2bp1<Gt(OST33739)Lex>/Igf2bp1<Gt(OST33739)Lex> PMID:24192035
- Apaf1 (apoptotic peptidase activating factor 1): Apaf1<tm1Her>/Apaf1<tm1Her> PMID:10656767; Apaf1<fog>/Apaf1<fog> PMID:9216040
- Gli3 (GLI-Kruppel family member GLI3): Gli3<Xt>/Gli3<Xt> PMID:7976186
- Pax3 (paired box 3): Pax3<Sp-1H>/Pax3<Sp-1H> PMID:7976186
- Casp9 (caspase 9): Casp9<tm1Flv>/Casp9<tm1Flv> PMID:9708735; Casp9<tm1Mak>/Casp9<tm1Mak> PMID:9708736
- Trappc9 (trafficking protein particle complex 9): Trappc9<tm1a(EUCOMM)Wtsi>/Trappc9<tm1a(EUCOMM)Wtsi>
- Dscam (DS cell adhesion molecule): Dscam<del17>/Dscam<del17> PMID:21904980
- Vax1 (ventral anterior homeobox 1): Vax1<tm1Pgr>/Vax1<tm1Pgr> PMID:28771384
- Foxc1 (forkhead box C1): Foxc1<ch>/Foxc1<ch>
- Trp53bp2 (transformation related protein 53 binding protein 2): Trp53bp2<tm1Xlu>/Trp53bp2<tm1Xlu> PMID:27447114; Trp53bp2<tm1Xlu>/Trp53bp2<+> PMID:27447114
- Vangl2 (VANGL planar cell polarity 2): Vangl2<Lp>/Vangl2<+> PMID:923728
- Id4 (inhibitor of DNA binding 4): Id4<tm1Fsky>/Id4<tm1Fsky> PMID:15882580
- Adamts3 (ADAM metallopeptidase with thrombospondin type 1 motif 3): Adamts3<tm1b(KOMP)Wtsi>/Adamts3<tm1b(KOMP)Wtsi>
- Smarcc1 (SWI/SNF related BAF chromatin remodeling complex subunit C1): Smarcc1<tm1Rhs>/Smarcc1<+> PMID:11604513
- Uchl5 (ubiquitin carboxyl-terminal esterase L5): Uchl5<Gt(OST447189)Lex>/Uchl5<Gt(OST447189)Lex> PMID:21048919
- Opa1 (OPA1, mitochondrial dynamin like GTPase): Opa1<tm1.1Geno>/Opa1<+> PMID:23250881
- Tet1 (tet methylcytosine dioxygenase 1): Tet1<tuft>/Tet1<tuft> PMID:22246904
- Pcp4 (Purkinje cell protein 4): Pcp4<tm1.1Kzy>/Pcp4<tm1.1Kzy> PMID:28069794
- Scrib (scribbled planar cell polarity): Scrib<Crc>/Scrib<Crc> PMID:10862153
- Lrp8 (low density lipoprotein receptor-related protein 8, apolipoprotein e receptor): Lrp8<tm1Her>/Lrp8<tm1Her> PMID:17494763

Further genes annotated to more specific terms (140):
- Cep55 (centrosomal protein 55)
- Ap4e1 (adaptor-related protein complex AP-4, epsilon 1)
- Hoatz (HOATZ cilia and flagella associated protein)
- Slx4 (SLX4 structure-specific endonuclease subunit)
- Bbs1 (Bardet-Biedl syndrome 1)
- Ncald (neurocalcin delta)
- Bbs7 (Bardet-Biedl syndrome 7)
- Hsf1 (heat shock factor 1)
- Aff3 (AF4/FMR2 family, member 3)
- Myh10 (myosin, heavy polypeptide 10, non-muscle)
- Kdm4b (lysine (K)-specific demethylase 4B)
- Dpcd (deleted in primary ciliary dyskinesia)
- Usp18 (ubiquitin specific peptidase 18)
- Sdccag8 (serologically defined colon cancer antigen 8)
- Arid1b (AT-rich interaction domain 1B)
- Atp1b2 (ATPase, Na+/K+ transporting, beta 2 polypeptide)
- Llgl1 (LLGL1 scribble cell polarity complex component)
- Kptn (kaptin)
- Cfap54 (cilia and flagella associated protein 54)
- Cfap43 (cilia and flagella associated protein 43)
- Ptpn9 (protein tyrosine phosphatase, non-receptor type 9)
- Lztfl1 (leucine zipper transcription factor-like 1)
- Nme7 (NME/NM23 family member 7)
- Pkd1 (polycystin 1, transient receptor potential channel interacting)
- Vac14 (Vac14 homolog (S. cerevisiae))
- Ak7 (adenylate kinase 7)
- Sox2 (SRY (sex determining region Y)-box 2)
- Mycbp2 (MYC binding protein 2, E3 ubiquitin protein ligase)
- Bbs4 (Bardet-Biedl syndrome 4)
- Rsph9 (radial spoke head 9 homolog (Chlamydomonas))
- Efcab3 (EF-hand calcium binding domain 3)
- Eif4h (eukaryotic translation initiation factor 4H)
- Bloc1s2 (biogenesis of lysosomal organelles complex-1, subunit 2)
- Odad3 (outer dynein arm docking complex subunit 3)
- Tuba1a (tubulin, alpha 1A)
- Dag1 (dystroglycan 1)
- Spag6l (sperm associated antigen 6-like)
- Zic5 (zinc finger protein of the cerebellum 5)
- Cables1 (CDK5 and Abl enzyme substrate 1)
- Fzd3 (frizzled class receptor 3)
- Arfgef1 (ARF guanine nucleotide exchange factor 1)
- Pde11a (phosphodiesterase 11A)
- Trp73 (transformation related protein 73)
- Fscn1 (fascin actin-bundling protein 1)
- Cetn2 (centrin 2)
- Phgdh (3-phosphoglycerate dehydrogenase)
- Tal2 (T cell acute lymphocytic leukemia 2)
- Wasf1 (WASP family, member 1)
- p23-ST1
- Cdon (cell adhesion associated, oncogene regulated)
- Ak8 (adenylate kinase 8)
- Clcn3 (chloride channel, voltage-sensitive 3)
- Mboat7 (membrane bound O-acyltransferase domain containing 7)
- Arl2bp (ADP-ribosylation factor-like 2 binding protein)
- Trip6 (thyroid hormone receptor interactor 6)
- Atat1 (alpha tubulin acetyltransferase 1)
- Eml1 (echinoderm microtubule associated protein like 1)
- Psen1 (presenilin 1)
- Nrdc (nardilysin convertase)
- Bbs5 (Bardet-Biedl syndrome 5)
- Hydin (HYDIN, axonemal central pair apparatus protein)
- Zc3h14 (zinc finger CCCH type containing 14)
- Ccdc39 (coiled-coil domain containing 39)
- Celsr2 (cadherin, EGF LAG seven-pass G-type receptor 2)
- B4galt2 (UDP-Gal:betaGlcNAc beta 1,4- galactosyltransferase, polypeptide 2)
- Mcidas (multiciliate differentiation and DNA synthesis associated cell cycle protein)
- Ppm1l (protein phosphatase 1 (formerly 2C)-like)
- Nfix (nuclear factor I/X)
- Trim67 (tripartite motif-containing 67)
- Cacna1c (calcium channel, voltage-dependent, L type, alpha 1C subunit)
- Gmnc (geminin coiled-coil domain containing)
- ckr (chakragati)
- Foxj1 (forkhead box J1)
- Dnaaf2 (dynein, axonemal assembly factor 2)
- Nek1 (NIMA (never in mitosis gene a)-related expressed kinase 1)
- Aspm (abnormal spindle microtubule assembly)
- Pdcd6ip (programmed cell death 6 interacting protein)
- Chd7 (chromodomain helicase DNA binding protein 7)
- Katnip (katanin interacting protein)
- Ssr2 (signal sequence receptor, beta)
- Npas3 (neuronal PAS domain protein 3)
- Cdk5r1 (cyclin dependent kinase 5, regulatory subunit 1)
- Tsku (tsukushi, small leucine rich proteoglycan)
- Asns (asparagine synthetase)
- Pomgnt1 (protein O-linked mannose beta 1,2-N-acetylglucosaminyltransferase)
- Atxn1l (ataxin 1-like)
- Tdo2 (tryptophan 2,3-dioxygenase)
- Bicd2 (BICD cargo adaptor 2)
- Nfia (nuclear factor I/A)
- Ccdc85c (coiled-coil domain containing 85C)
- Mkks (McKusick-Kaufman syndrome)
- Sspo (SCO-spondin)
- Trim71 (tripartite motif-containing 71)
- Dhcr7 (7-dehydrocholesterol reductase)
- Rnd3 (Rho family GTPase 3)
- Mapk8ip3 (mitogen-activated protein kinase 8 interacting protein 3)
- Ulk4 (unc-51-like kinase 4)
- Hsd17b2 (hydroxysteroid (17-beta) dehydrogenase 2)
- Slc25a12 (solute carrier family 25 (mitochondrial carrier, Aralar), member 12)
- Thap11 (THAP domain containing 11)
- Ophn1 (oligophrenin 1)
- Prickle1 (prickle planar cell polarity protein 1)
- Bbs2 (Bardet-Biedl syndrome 2)
- L1cam (L1 cell adhesion molecule)
- Fgfr2 (fibroblast growth factor receptor 2)
- Chl1 (cell adhesion molecule L1-like)
- Aspa (aspartoacylase)
- Msi1 (musashi RNA-binding protein 1)
- Smarcb1 (SWI/SNF related BAF chromatin remodeling complex subunit B1)
- Drc2 (dynein regulatory complex subunit 2)
- Ank2 (ankyrin 2, brain)
- Cd247 (CD247 antigen)
- Dlg5 (discs large MAGUK scaffold protein 5)
- Fes (Fes proto-oncogene, tyrosine kinase)
- Jam3 (junction adhesion molecule 3)
- Kif6 (kinesin family member 6)
- Spef2 (sperm flagellar 2)
- Lbr (lamin B receptor)
- Gdf7 (growth differentiation factor 7)
- Napa (N-ethylmaleimide sensitive fusion protein attachment protein alpha)
- Spag17 (sperm associated antigen 17)
- hy1 (hydrocephalus 1)
- Immt (inner membrane protein, mitochondrial)
- Lrrc4b (leucine rich repeat containing 4B)
- Ppard (peroxisome proliferator activator receptor delta)
- Mdm4 (MDM4 regulator of p53)
- E2f5 (E2F transcription factor 5)
- Fkrp (fukutin related protein)
- Map1b (microtubule-associated protein 1B)
- Clxn (calaxin)
- Jhy (junctional cadherin complex regulator)
- Arhgap5 (Rho GTPase activating protein 5)
- Col18a1 (collagen, type XVIII, alpha 1)
- Hsf2 (heat shock factor 2)
- Zfp423 (zinc finger protein 423)
- Wdfy3 (WD repeat and FYVE domain containing 3)
- Zic2 (zinc finger protein of the cerebellum 2)
- Dnah5 (dynein, axonemal, heavy chain 5)
- Myo9a (myosin IXa)
- Nosip (nitric oxide synthase interacting protein)
